Organism: Bos taurus
Source: Gene Ontology annotations
Aspect: biological process
Evidence codes: IEA electronic annotation; ISS sequence or structural similarity

Genes annotated directly (3):
- NOD2 (nucleotide binding oligomerization domain containing 2): involved in, ISS
- SLC25A4 (solute carrier family 25 member 4): involved in, ISS
- SLC25A5 (solute carrier family 25 member 5): involved in, ISS

Genes annotated directly: involved in, IEA (4):
- AMBRA1 (autophagy and beclin 1 regulator 1)
- DELE1 (DAP3 binding cell death enhancer 1)
- HTT (huntingtin)
- UBE2A (ubiquitin conjugating enzyme E2 A)

Further genes annotated to more specific terms (4):
CDC37, HDAC6, HK2, MUL1

GO term: positive regulation of mitophagy
Any process that activates or increases the frequency, rate or extent of mitophagy.
Identifier: GO:1901526
Synonyms: positive regulation of macromitophagy; up regulation of macromitophagy; up-regulation of macromitophagy; upregulation of macromitophagy
Parent terms: is a positive regulation of macroautophagy; is a regulation of mitophagy; is a positive regulation of autophagy of mitochondrion
Regulates: positively regulates mitophagy
Child terms with annotated genes: positive regulation of type 2 mitophagy (4)
